Phenotype: increased conjugation frequency
Species: Schizosaccharomyces pombe
Database: PomBase single-locus phenotype annotations
Description: A cell population phenotype in which a larger than normal proportion of cells in the population undergoes conjugation.
Identifier: FYPO:0000761
Synonyms: increased mating frequency; increased occurrence of conjugation
Parent terms: is a cell population phenotype; is a abnormal phenotype

Genes whose perturbation gives this phenotype (13):
- cap1 (adenylyl cyclase-associated protein Cap1): cap1delta::ura4+ (partial_amino_acid_deletion, Not assayed or wild type, microscopy) PMID:1550959
- cig2 (G1/S-specific B-type cyclin Cig2): cig2delta (deletion, microscopy) PMID:8264644; cig2delta (deletion, microscopy) PMID:7909513; cig2delta (deletion, cell growth assay) PMID:18059475
- cyr1 (adenylate cyclase): cyr1delta (deletion, microscopy) PMID:2172964
- esc1 (transcription factor Esc1): esc1+ (wild_type, Overexpression, microscopy) PMID:8381348
- gcn5 (SAGA complex histone acetyltransferase catalytic subunit Gcn5): gcn5delta (deletion, transcript expression level) PMID:29079657
- nrd1 (RNA-binding protein Nrd1): nrd1delta (deletion, microscopy) PMID:15277777; nrd1delta (deletion, microscopy) PMID:10207106
- pka1 (cAMP-dependent protein kinase catalytic subunit Pka1): pka1-sam7 (amino_acid_mutation, Not assayed or wild type, microscopy) PMID:19584544; pka1-sam6 (partial_amino_acid_deletion, Not assayed or wild type, microscopy) PMID:19584544; pka1-G359D (amino_acid_mutation, Not assayed or wild type, microscopy) PMID:19584544; 1 more
- rad24 (14-3-3 protein Rad24): sam4-Q70* (partial_amino_acid_deletion, Not assayed or wild type, microscopy) PMID:19584544
- ras1 (GTPase Ras1): ras1-val17 (amino_acid_mutation, Not assayed or wild type, microscopy) PMID:2107403; ras1-Q66L (amino_acid_mutation, Not assayed or wild type, microscopy) PMID:2107403
- ste11 (DNA-binding transcription factor Ste11): ste11+ (wild_type, Overexpression, microscopy) PMID:18059475
- tea2 (kinesin family plus-end directed microtubule motor Tea2): tea2-1 (amino_acid_mutation, Not assayed or wild type, microscopy) PMID:11950884
- thi5 (DNA-binding transcription factor Thi5): thi5delta (deletion, microscopy) PMID:16874521
- tip1 (CLIP170 family protein Tip1): tip1delta (deletion, microscopy) PMID:11950884
